# FANCONI ANEMIA

Organism: Homo sapiens
Source: Enrichr library ClinVar 2025
Set type: genes associated with a disease
Resource: https://www.ncbi.nlm.nih.gov/clinvar/

Genes (21):
FANCL, BRCA2, FANCM, FANCB, SLX4, FANCG, FANCI, PALB2, ZNF276, FANCC, FANCF, BRCA1, RFWD3, FANCA, FANCE, VCP, POLGARF, VHL, FANCD2, BRIP1, RAD51C
